Organism: Drosophila melanogaster
Source: Gene Ontology annotations
Aspect: biological process
Evidence codes: IBA biological aspect of ancestor; IDA direct assay

Genes annotated directly (2):
- apolpp (apolipophorin): involved in, IDA (has input wg; occurs in extracellular region; has input hh; occurs in extracellular region) PMID:15875013
- unc-119 (unc-119): involved in, IBA

GO term: lipoprotein transport
The directed movement of any conjugated, water-soluble protein in which the nonprotein group consists of a lipid or lipids, into, out of or within a cell, or between cells, by means of some agent such as a transporter or pore.
Identifier: GO:0042953
Parent terms: is a protein transport; is a lipoprotein localization
